Disease: syndactyly type 4
Species: Xenopus laevis
Database: Alliance of Genome Resources disease annotations
Description: A syndactyly characterized by complete bilateral syndactyly involving all digits 1 to 5 that has material basis in heterozygous mutation of a SHH regulatory element in intron 5 of the LMBR1 gene on chromosome 7q36.3.
Identifier: DOID:0111818
Synonyms: Haas type polysyndactyly; Haas type syndactyly; SD4; SDTY4; syndactyly type IV
Parent terms: is a autosomal dominant disease; is a syndactyly; is a polydactyly
Evidence codes: IEA electronic annotation

Associated genes (3):
- lmbr1.L (limb development membrane protein 1 L homeolog): implicated via orthology, IEA based on LMBR1 (Hsa)
- shh.L (sonic hedgehog L homeolog): implicated via orthology, IEA based on SHH (Hsa)
- shh.S (sonic hedgehog S homeolog): implicated via orthology, IEA based on SHH (Hsa)
